2-(4-NITROBENZYLSULFANYL)BENZOXAZOLE
Homo sapiens, DGIdb

Targets (8):
- CASP3 (caspase 3): DTC
- NPC1 (NPC intracellular cholesterol transporter 1): DTC
- RAB9A (RAB9A, member RAS oncogene family): DTC
- SENP6 (SUMO specific peptidase 6): DTC
- SENP7 (SUMO specific peptidase 7): DTC
- SENP8 (SUMO peptidase family member, NEDD8 specific): DTC
- SMN1 (survival of motor neuron 1, telomeric): DTC
- SMN2 (survival of motor neuron 2, centromeric): DTC
